Influenza A virus (A/Hong Kong/5/1983(H3N2)): curated Gene Ontology annotations
Source: UniProt-GOA
Evidence codes: ISS sequence or structural similarity

host cell cytoplasm (cellular component, GO:0030430)
- PA (Protein PA-X): located in, ISS

host cell nucleus (cellular component, GO:0042025)
- PA: located in, ISS
